Set: GOBP_ASTROCYTE_DEVELOPMENT
Species: Mus musculus
Database: MSigDB 2026.2.Mm, GO biological process
Description: astrocyte development
Exact source: GO:0014002

Members (44):
- Psen1 (presenilin 1)
- Cntf (ciliary neurotrophic factor)
- Grn (granulin)
- S100a9 (S100 calcium binding protein A9 (calgranulin B))
- Lrp1 (low density lipoprotein receptor-related protein 1)
- Fpr3 (formyl peptide receptor 3)
- Vim (vimentin)
- Tnfrsf1a (tumor necrosis factor receptor superfamily, member 1a)
- App (amyloid beta precursor protein)
- C5ar1 (complement component 5a receptor 1)
- Pou3f2 (POU domain, class 3, transcription factor 2)
- Trem2 (triggering receptor expressed on myeloid cells 2)
- Dll1 (delta like canonical Notch ligand 1)
- Ifngr1 (interferon gamma receptor 1)
- Clec16a (C-type lectin domain family 16, member A)
- Kras (Kras proto-oncogene, GTPase)
- Gm5849 (predicted gene 5849)
- Naglu (alpha-N-acetylglucosaminidase (Sanfilippo disease IIIB))
- Fpr2 (formyl peptide receptor 2)
- Adora2a (adenosine A2a receptor)
- Egfr (epidermal growth factor receptor)
- C1qa (complement component 1, q subcomponent, alpha polypeptide)
- Zeb2 (zinc finger E-box binding homeobox 2)
- Ror1 (receptor tyrosine kinase-like orphan receptor 1)
- S100a8 (S100 calcium binding protein A8 (calgranulin A))
- Lamc3 (laminin gamma 3)
- Plp1 (proteolipid protein (myelin) 1)
- Ager (advanced glycosylation end product-specific receptor)
- Eif2b5 (eukaryotic translation initiation factor 2B, subunit 5 epsilon)
- Agt (angiotensinogen)
- Ror2 (receptor tyrosine kinase-like orphan receptor 2)
- Ttbk1 (tau tubulin kinase 1)
- Drd1 (dopamine receptor D1)
- Ifng (interferon gamma)
- Nf1 (neurofibromin 1)
- Csf1r (colony stimulating factor 1 receptor)
- Smo (smoothened, frizzled class receptor)
- Lamb2 (laminin, beta 2)
- Tspan2 (tetraspanin 2)
- Ldlr (low density lipoprotein receptor)
- Il1b (interleukin 1 beta)
- Tlr4 (toll-like receptor 4)
- Gfap (glial fibrillary acidic protein)
- Nr1d1 (nuclear receptor subfamily 1, group D, member 1)
